Organism: Rattus norvegicus
Source: miEAA, KEGG mature

microRNAs (19):
- rno-let-7a-5p
- rno-miR-1-3p
- rno-miR-130b-3p
- rno-miR-133a-5p
- rno-miR-141-3p
- rno-miR-146a-5p
- rno-miR-181d-3p
- rno-miR-199a-5p
- rno-miR-203a-3p
- rno-miR-21-5p
- rno-miR-24-3p
- rno-miR-290
- rno-miR-29a-3p
- rno-miR-30c-1-3p
- rno-miR-350
- rno-miR-384-5p
- rno-miR-499-5p
- rno-miR-542-3p
- rno-miR-9a-5p

microRNA set: C-type lectin receptor signaling pathway
